anterior lateral plate mesoderm
Danio rerio, FishEnrichr library Phenotype GeneRIF

Set type: genes linked to the term through PubMed papers that mention both

Genes (9):
eaf1, tbx16, dcaf7, wnt8a, bmp2b, lama1, eaf2, brd2a, cyp26a1
